# utilization of carbon source: normal (GlcNAc)

Organism: Candida albicans SC5314
Source: Candida Genome Database phenotype annotations

Genes whose perturbation gives this phenotype (1):
- NGT1 (Ngt1p): null, heterozygous diploid, classical genetics PMID:17192409

Parent terms: is a utilization of carbon source: normal
